Phenotype: inviable swollen septated spheroid vegetative cell
Species: Schizosaccharomyces pombe
Database: PomBase single-locus phenotype annotations
Description: A cell morphology phenotype observed in the vegetative growth phase of the life cycle in which a cell is inviable, is shaped in the form of a spheroid, has one or more septa, and has a larger volume than normal. In a swollen cell, both length and diameter may be greater than normal, although the cell is only considered elongated if the length:diameter ratio is also greater than normal.
Identifier: FYPO:0002191
Synonyms: inviable enlarged volume septated spheroid vegetative cell; inviable swollen septated rounded vegetative cell; inviable swollen septated spheroid cell during vegetative growth; inviable, septated, increased spheroid vegetative cell volume; lethal; swollen septated spheroid vegetative cell
Parent terms: is a inviable swollen spheroid vegetative cell; is a swollen septated spheroid vegetative cell; is a inviable septated vegetative cell with abnormal cell morphology

Genes whose perturbation gives this phenotype (2):
- orb6 (serine/threonine protein kinase Orb6): orb6-as2 (amino_acid_mutation, Not assayed or wild type, microscopy) PMID:30726745
- paa1 (serine/threonine protein phosphatase PP2A scaffold subunit Paa1): paa1::ura4+ (disruption, Not assayed or wild type, microscopy) PMID:9078365
